MLF1IP
Homo sapiens, miEAA, NPInter precursor

microRNAs (3):
- hsa-mir-222
- hsa-mir-320a
- hsa-mir-6807
